EMB1789 binding targets
Arabidopsis thaliana, Plant Cistrome DAP-seq (O'Malley et al. 2016)

Family: C3H
Product: CCCH-type zinc finger family protein
GEO sample: GSM1925265
Assay: DAP-seq on native, methylated leaf genomic DNA
Peaks: 268
Target rule: peak summit from 1,000 bp upstream to 200 bp downstream of the gene start

Genes with a peak near their start (127):
ACR4, AGO5, ARF10, AT1G17630, AT1G29530, AT1G29540, AT1G34500, AT1G48870, AT1G50575, AT1G50580, AT1G51530, AT1G60380, AT1G61270, AT1G61280, AT1G63820, AT1G63830, AT1G65950, AT1G68250, AT1G68570, AT1G69250, AT1G74440, AT1G76994, AT2G01023, AT2G14710, AT2G21670,
AT2G21680, AT2G24330, AT2G24440, AT2G27940, AT2G30940, AT2G31390, AT2G34585, AT2G35208, AT2G37362, AT2G41830, AT2G43090, AT2G43880, AT2G44020, AT2G44030, AT2G47830, AT3G01350, AT3G05540, AT3G05545, AT3G10526, AT3G11310, AT3G14600, AT3G15605, AT3G18180, AT3G18260, AT3G20365,
AT3G20370, AT3G22100, AT3G22810, AT3G41761, AT3G43900, AT3G51440, AT3G54310, AT3G59470, AT4G06744, AT4G16442, AT4G21895, AT4G24820, AT4G36600, AT5G11600, AT5G14230, AT5G15660, AT5G18700, AT5G18710, AT5G19340, AT5G45470, AT5G45475, AT5G45670, AT5G49100, AT5G49110, AT5G52690,
AT5G53030, AT5G61280, AT5G62800, BRXL4, CCB3, CID12, CKX1, CYCB1;5, CYCT1;3, CYP51G1, CYP77A5P, CYT1, DIR1, DiT2.2, DXR, EMB2763, FAD2, GAD2, GALT1, GPS1, GS2, HB-7, IRE1A, LAX2, LCR,
LCR61, MIPS2, NAC052, NDP1, NFU4, OLEO4, PAP20, PDIL1-1, PDV1, PGA4, PGY1, PSD3, PUX4, RBP47B, ROF1, RPA, RPS10, RS2Z33, SCPL45, SPL4, ST4B, SUN1, TBL39, TRX1, U12,
WRI1, ZPR4
